# autosomal recessive pyridoxine-refractory sideroblastic anemia 3

Organism: Mus musculus
Source: Alliance of Genome Resources disease annotations
Evidence codes: IEA electronic annotation

A sideroblastic anemia that is characterized by homozygous or compound heterozygous mutation in the GLRX5 gene on chromosome 14q32.

Associated genes (1):
- Glrx5 (glutaredoxin 5): implicated via orthology, IEA based on GLRX5 (Hsa)

Identifier: DOID:0080343
Synonyms: pyridoxine-refractory sideroblastic anemia 3; SIDBA3; sideroblastic anemia-3
Parent terms: is a autosomal recessive disease; is a sideroblastic anemia
